Organism: Homo sapiens
Source: Probes & Drugs

Targets (5):
- CNR1 (cannabinoid receptor 1): antagonist
- OPRK1 (opioid receptor kappa 1): biochemical pActivity 4.75
- PTGS1 (prostaglandin-endoperoxide synthase 1): antagonist
- PTGS2 (prostaglandin-endoperoxide synthase 2): antagonist
- TRPV1 (transient receptor potential cation channel subfamily V member 1): antagonist

Compound: PROPACETAMOL
